Organism: Homo sapiens
Source: Enrichr library Rummagene signatures
Set type: gene sets mined from supplementary tables of open-access papers
Resource: https://rummagene.com/

Labelled up (36):
HIVEP3, HYAL2, LARP1, NPM1, NR6A1, NRARP, OSR2, PAX6, PF4, PF4V1, PHB2, PHF1, PRKACA, PRKD1, PSMC2, PTGIS, RORB, SERPINE2, SNAI2, SOX12, SRF, SRY, SSBP3, TAGLN3, TCF21,
TCF7, THRSP, TLR4, TRIM6, TRIP6, TWIST1, TXK, TXN, USP2, VGLL3, VWC2L

Gene list: PMC6547541-13059 2019 1713 MOESM2 ESM.xlsx-PageRank UP-Unnamed 35
Study: PMC6547541
